GO term: glycerol channel activity
Species: Mus musculus
Database: Gene Ontology annotations
Description: Enables the energy-independent facilitated diffusion of glycerol through a transmembrane aqueous pore or channel.
Identifier: GO:0015254
Parent terms: is a glycerol transmembrane transporter activity; is a channel activity
Aspect: molecular function
Evidence codes: IBA biological aspect of ancestor; IEA electronic annotation; ISO sequence orthology; ISS sequence or structural similarity

Genes annotated directly (4):
- Aqp9 (aquaporin 9): enables, ISS; IBA; ISO; IEA
- Aqp7 (aquaporin 7): enables, ISS; IBA; ISO
- Aqp3 (aquaporin 3): enables, ISS; IBA; ISO; IEA
- Aqp11 (aquaporin 11): enables, ISS; IEA; ISO
